Gene set: Myocarditis, Acute Viral Overiew
Species: Homo sapiens
Database: Enrichr library Elsevier Pathway Collection
Set type: genes taking part in a curated pathway
Resource: http://www.transgene.ru/disease-pathways/

Genes (22):
- MYH6 (myosin heavy chain 6)
- RAC1 (Rac family small GTPase 1)
- ABL1 (ABL proto-oncogene 1, non-receptor tyrosine kinase)
- DAG1 (dystroglycan 1)
- EIF4G1 (eukaryotic translation initiation factor 4 gamma 1)
- GSK3B (glycogen synthase kinase 3 beta)
- FYN (FYN proto-oncogene, Src family tyrosine kinase)
- PDPK1 (3-phosphoinositide dependent protein kinase 1)
- SGCA (sarcoglycan alpha)
- AKT1 (AKT serine/threonine kinase 1)
- SGCG (sarcoglycan gamma)
- CXADR (CXADR cell adhesion molecule)
- ACTB (actin beta)
- DMD (dystrophin)
- CAV1 (caveolin 1)
- MYH7 (myosin heavy chain 7)
- ACTG1 (actin gamma 1)
- SGCB (sarcoglycan beta)
- CCND1 (cyclin D1)
- CD55 (CD55 molecule (Cromer blood group))
- LAMA2 (laminin subunit alpha 2)
- SGCD (sarcoglycan delta)
